cytoplasmic stress granule assembly
Saccharomyces cerevisiae S288C, Gene Ontology annotations

The aggregation, arrangement and bonding together of proteins and RNA molecules to form a cytoplasmic stress granule.

Identifier: GO:0034063
Parent terms: is a membraneless organelle assembly
Aspect: biological process
Evidence codes: IBA biological aspect of ancestor; IDA direct assay; IEA electronic annotation; IGI genetic interaction; IMP mutant phenotype

Genes annotated directly (13):
- PKC1 (protein kinase C): involved in, IDA (part of cellular response to starvation) PMID:32184286
- THO2 (Tho2p): involved in, IMP PMID:27251550
- SCD6 (Scd6p): involved in, IMP PMID:22284680; IBA
- PUB1 (Pub1p): involved in, IMP (part of cellular response to glucose starvation) PMID:18981231; IBA
- TIF4631 (translation initiation factor eIF4G): involved in, IMP (part of cellular response to glucose starvation) PMID:18981231; IEA
- THP2 (Thp2p): involved in, IMP (part of cellular response to azide) PMID:27251550
- PBP1 (Pbp1p): involved in, IMP (part of cellular response to glucose starvation) PMID:18981231; IBA
- STE20 (mitogen-activated protein kinase kinase kinase kinase STE20): involved in, IGI with DCP2 PMID:20513766; IMP PMID:20513766
- UBP3 (mRNA-binding ubiquitin-specific protease UBP3): involved in, IDA PMID:26503781
- TIF4632 (translation initiation factor eIF4G): involved in, IMP (part of cellular response to glucose starvation) PMID:18981231; IEA
- DCP2 (decapping enzyme complex catalytic subunit): involved in, IGI with STE20 PMID:20513766; IMP PMID:20513766
- BRE5 (Bre5p): involved in, IDA PMID:26503781; IBA
- DHH1 (DExD/H-box ATP-dependent RNA helicase DHH1): involved in, IMP (part of cellular response to glucose starvation) PMID:18981231; IMP PMID:20368989; IBA

Complexes and other annotated entities (1):
- UBP3-BRE5 ubiquitin hydrolase complex: involved in, IDA PMID:26503781
